L-amino acid transport
Candida albicans SC5314, Gene Ontology annotations

The directed movement of L-enantiomer amino acids into, out of or within a cell, or between cells, by means of some agent such as a transporter or pore.

Identifier: GO:0015807
Parent terms: is a amino acid transport; is a carboxylic acid transport; is a nitrogen compound transport
Child terms with annotated genes: proline transport (3); L-serine transport (1); tyrosine transport (1); L-glutamate import (3); L-lysine transport (5); L-histidine transport (2); L-alpha-amino acid transmembrane transport (13)
Aspect: biological process
Evidence codes: ISS sequence or structural similarity

Genes annotated directly (2):
- CAALFM_C503470CA (uncharacterized protein): acts upstream of or within, ISS PMID:19055746
- CAALFM_CR04760CA (uncharacterized protein): acts upstream of or within, ISS PMID:19055746

Further genes annotated to more specific terms (15):
- AGC1 (amino acid transporter)
- ARG11 (Arg11p)
- AVT1 (Avt1p)
- AVT4 (Avt4p)
- CAALFM_C402080WA (uncharacterized protein)
- CAALFM_C403700WA (uncharacterized protein)
- CAALFM_C604110WA (aspartate/glutamate transporter)
- CAALFM_C700230WA (uncharacterized protein)
- CAALFM_CR05480WA (mitochondrial 2-oxodicarboxylate carrier)
- CAN1 (Can1p)
- GAP1 (Gap1p)
- GAP2 (amino acid permease)
- GNP2
- YMC1 (organic acid transporter)
- YMC2 (Ymc2p)
